Pathway: PI3 kinase pathway
Species: Mus musculus
Database: PANTHER Pathway, Enrichment Map gene sets
Identifier: P00048
Note: members projected from human orthologs

Genes (37):
Gnb5 Sos1 Pdpk1 Pik3r5 Ptger1 Gngt1 Gnaq Pik3r1 Gngt2 Gnat2 Foxo3 Gnb3 Gsk3b Nras Gnai1 Rps6kb2 Irs1 Pik3ca Pik3r2 Gnai3 Sos2 Gnb1 Foxo1 Foxo4 Gna11
Gnai2 Gnb2 Pik3cb Akt3 Insr Akt1 Nos3 Gna14 Akt2 Ywhaz Gnb4 Casp9
